NONHSAG039642
Homo sapiens, miEAA, NPInter mature

microRNAs (7):
hsa-miR-151a-3p, hsa-miR-151b, hsa-miR-708-3p, hsa-miR-3139, hsa-miR-28-3p, hsa-miR-22-3p, hsa-miR-3184-3p
